GO term: regulation of muscle contraction
Species: Canis lupus familiaris
Database: Gene Ontology annotations
Description: Any process that modulates the frequency, rate or extent of muscle contraction.
Identifier: GO:0006937
Parent terms: is a regulation of muscle system process
Regulates: regulates muscle contraction
Child terms with annotated genes: regulation of smooth muscle contraction (29); regulation of striated muscle contraction (49); regulation of muscle filament sliding (2); negative regulation of muscle contraction (8); positive regulation of muscle contraction (18)
Aspect: biological process
Evidence codes: IEA electronic annotation

Genes annotated directly: involved in, IEA (7):
- ADRA1A (adrenoceptor alpha 1A)
- ADRA1B (adrenoceptor alpha 1B)
- ATP2A2 (ATPase sarcoplasmic/endoplasmic reticulum Ca2+ transporting 2)
- TNNC1 (troponin C1, slow skeletal and cardiac type)
- TNNT1 (troponin T1, slow skeletal type)
- TNNT2 (troponin T2, cardiac type)
- TNNT3 (troponin T3, fast skeletal type)

Further genes annotated to more specific terms (72):
DOCK4, BMP10, EDN1, TACR2, PLN, GRK2, DSP, CASQ2, ACTN3, ADGRD1, OXTR, SLC9A1, DSG2, TNNI3K, GJA5, KBTBD13, SCN10A, EHD3, SCN5A, ADRA2A, DLG1, KCNMA1, CALHM5, MYLK2, RYR2,
ATP1B1, GPER1, SLC8A3, EDN3, ASPH, CASQ1, ADRB3, CAV1, C12orf57, DSC2, NMU, CHRM3, SRI, OXT, CTTN, RNF207, LOC119880472, CTNNA3, PKP2, ADRA2C, DOCK5, TRDN, CAV3, FKBP1A, SPHK1,
MYL3, INS, ADRA2B, MYOCD, STRIT1, RGS2, SETD3, CHRM2, ADRB2, P2RX4, TACR1, STC1, KCNQ1, SMAD7, ACE2, SCN4A, SRF, ATP1A2, OXGR1, FKBP1B, HCN4, EDN2
